# Vulvar Squamous Cell Carcinoma

Organism: Homo sapiens
Source: miEAA, HMDD precursor

microRNAs (6):
hsa-mir-519b, hsa-mir-100, hsa-mir-223, hsa-mir-3147, hsa-mir-19b-1, hsa-mir-590
